Ancylostomiasis
Homo sapiens, Harmonizome dataset DisGeNET Gene-Disease Associations

A parasitic helminthiasis infectious disease that involves infection of skin, eyes, and viscera in humans by the parasitic nematodes Ancylostoma braziliense, Ancylostoma ceylanicum, Ancylostoma duodenale or Ancylostoma caninum. The larvae cause lesions on the skin at the site of penetration. The infection has_symptom intestinal bleeding, has_symptom abdominal pain, has_symptom anemia, has_symptom severe diarrhea and has_symptom malnutrition. (Human Disease Ontology, DOID_12841)

Link: https://www.disgenet.org/browser/0/1/0/C0002831
Set type: disease
Association: gene-disease associations curated from genetic association studies
Measurement: genetic association by data aggregation from genome-wide association and other genetic association studies

Genes (1):
- VIP (vasoactive intestinal peptide)
